Organism: Gallus gallus
Source: Gene Ontology annotations
Aspect: biological process
Evidence codes: IEA electronic annotation; ISS sequence or structural similarity

Genes annotated directly (1):
- ATVR1 (serine/threonine-protein kinase receptor): involved in, IEA; ISS PMID:10885742

Genes annotated directly: involved in, IEA (5):
HEYL, NOTCH1, ZFPM1, SLIT3, TGFB2

Further genes annotated to more specific terms (9):
A0A8V0XY91 ADAMTS19 BMPR1A BMPR2 DCHS1 GATA4 OLFM1 SMAD6 TWIST1

GO term: atrioventricular valve morphogenesis
The process in which the structure of the atrioventricular valve is generated and organized.
Identifier: GO:0003181
Synonyms: AV valve morphogenesis
Parent terms: is a heart valve morphogenesis; part of atrioventricular valve development
Child terms with annotated genes: mitral valve morphogenesis (10); tricuspid valve morphogenesis (4); atrioventricular valve formation (4)
